Organism: Homo sapiens
Source: miEAA, miRTarBase mature

microRNAs (14):
hsa-miR-223-5p, hsa-miR-25-3p, hsa-miR-297, hsa-miR-3611, hsa-miR-3616-5p, hsa-miR-3650, hsa-miR-4795-5p, hsa-miR-511-3p, hsa-miR-567, hsa-miR-573, hsa-miR-574-5p, hsa-miR-595, hsa-miR-6818-5p, hsa-miR-6867-5p

microRNA set: CTSE
